Organism: Homo sapiens
Source: Harmonizome dataset GeneRIF Biological Term Annotations
Set type: biological term
Association: gene-biological term associations from literature-supported statements describing functions of genes
Measurement: association by literature curation

Genes (23):
GNLY, HLA-G, TLR4, IL1RN, IL10, MAPK14, CCR5, TAP1, IFNL3, TGFB1, KIR2DL2, CXCL10, CARD8, TAP2, TLR2, IL7, NPPB, MBL2, IL1B, MMP9, TIMP1, CXCR4, KIR2DL3

Gene list: coinfection
